Organism: Saccharomyces cerevisiae S288C
Source: Saccharomyces Genome Database phenotype annotations

Genes whose perturbation gives this phenotype (13):
- PIN4 (Pin4p): null, classical genetics PMID:26692264
- RSM28 (mitochondrial 37S ribosomal protein mS46 RSM28): null, classical genetics PMID:26692264
- UBX3 (clathrin-mediated endocytosis regulator UBX3): null, classical genetics PMID:26692264
- INO4 (Ino4p): null, classical genetics PMID:26692264
- NBA1 (Nba1p): null, classical genetics PMID:26692264
- SAS3 (histone acetyltransferase): null, classical genetics PMID:26692264
- DID4 (ESCRT-III subunit protein DID4): null, classical genetics PMID:26692264
- SNL1 (Snl1p): null, classical genetics PMID:26692264
- COX12 (cytochrome c oxidase subunit VIb): null, classical genetics PMID:26692264
- NSG1 (Nsg1p): null, classical genetics PMID:26692264
- KTI12 (Kti12p): null, classical genetics PMID:26692264
- RPL15B (60S ribosomal protein eL15 RPL15B): null, classical genetics PMID:26692264
- YEN1 (crossover junction endodeoxyribonuclease): null, classical genetics PMID:26692264

Phenotype: resistance to chemicals: increased (carboplatin)
Parent terms: is a resistance to chemicals: increased
